# positive regulation of mRNA processing

Organism: Homo sapiens
Source: Harmonizome dataset GO Biological Process Annotations 2025
Set type: biological process
Association: gene-biological process associations from curated gene annotations
Measurement: association by literature curation

Any process that activates or increases the frequency, rate or extent of mRNA processing. (Gene Ontology, GO_0050685)

Genes (27):
CDC73, CELF3, CELF4, CIRBP, CLNS1A, DAZAP1, DHX36, DNAJC5, NCBP1, NCBP2, NUP98, PRDX5, PRMT5, RBM3, RBMX, RBMXL1, RBMY1B, RBMY1C, RBMY1D, RBMY1E, RBMY1F, SNW1, STH, THRAP3, TRA2A,
TRA2B, WDR77

Link: http://amigo.geneontology.org/amigo/term/GO:0050685
